# GOMF_FLAVIN_DEPENDENT_SULFHYDRYL_OXIDASE_ACTIVITY

Organism: Homo sapiens
Source: MSigDB 2026.2.Hs, GO molecular function

flavin-dependent sulfhydryl oxidase activity

Members (5):
ERO1B ERO1A QSOX1 QSOX2 GFER

Exact source: GO:0016971
